Set: TG(18:1(11Z)/18:2(9Z,12Z)/18:4(6Z,9Z,12Z,15Z))
Species: Homo sapiens
Database: Harmonizome dataset HMDB Metabolites of Enzymes
Link: http://www.hmdb.ca/metabolites/HMDB49402
Set type: metabolite
Association: protein-metabolite associations by manual literature curation
Measurement: association by literature curation

Genes (34):
APOA1 APOA4 APOA5 APOB APOC3 APOE CD36 CEL CES1 CETP CPT1A CPT1B CPT2 DGAT1 DGAT2 LIPA LIPC LIPE LIPF LIPG LPL MGLL MOGAT1 MOGAT2 MOGAT3
MTTP P4HB PLB1 PNLIP PNLIPRP1 PNLIPRP2 PNPLA3 PNPLA4 SLC27A1
